Organism: Homo sapiens
Source: miEAA, miRTarBase mature

microRNAs (76):
- hsa-miR-1225-3p
- hsa-miR-1227-3p
- hsa-miR-1233-3p
- hsa-miR-1247-3p
- hsa-miR-1273h-5p
- hsa-miR-1323
- hsa-miR-149-3p
- hsa-miR-155-5p
- hsa-miR-216a-5p
- hsa-miR-216b-5p
- hsa-miR-219b-3p
- hsa-miR-24-3p
- hsa-miR-302f
- hsa-miR-3065-3p
- hsa-miR-30b-3p
- hsa-miR-30c-1-3p
- hsa-miR-30c-2-3p
- hsa-miR-3122
- hsa-miR-3190-5p
- hsa-miR-323b-3p
- hsa-miR-3672
- hsa-miR-3675-3p
- hsa-miR-3689a-3p
- hsa-miR-3689b-3p
- hsa-miR-3689c
- hsa-miR-383-3p
- hsa-miR-3913-3p
- hsa-miR-3913-5p
- hsa-miR-3926
- hsa-miR-3940-3p
- hsa-miR-4252
- hsa-miR-4284
- hsa-miR-4293
- hsa-miR-431-3p
- hsa-miR-4470
- hsa-miR-450a-1-3p
- hsa-miR-4662a-5p
- hsa-miR-4676-5p
- hsa-miR-4684-5p
- hsa-miR-4728-5p
- hsa-miR-4786-5p
- hsa-miR-4793-3p
- hsa-miR-489-3p
- hsa-miR-505-5p
- hsa-miR-508-5p
- hsa-miR-5186
- hsa-miR-548o-3p
- hsa-miR-548s
- hsa-miR-564
- hsa-miR-5708
- hsa-miR-575
- hsa-miR-646
- hsa-miR-6512-3p
- hsa-miR-6513-5p
- hsa-miR-6720-5p
- hsa-miR-6778-3p
- hsa-miR-6779-5p
- hsa-miR-6780a-5p
- hsa-miR-6785-5p
- hsa-miR-6787-3p
- hsa-miR-6788-5p
- hsa-miR-6799-5p
- hsa-miR-6807-5p
- hsa-miR-6814-5p
- hsa-miR-6827-5p
- hsa-miR-6849-3p
- hsa-miR-6858-3p
- hsa-miR-6864-3p
- hsa-miR-6883-5p
- hsa-miR-7106-5p
- hsa-miR-766-3p
- hsa-miR-769-5p
- hsa-miR-7703
- hsa-miR-873-5p
- hsa-miR-887-5p
- hsa-miR-942-3p

microRNA set: QPCTL
